microRNA set: motor neuron axon guidance (GO:0008045)
Species: Mus musculus
Database: miEAA, GO Annotations indirect mature

microRNAs (69):
- mmu-miR-200c-3p
- mmu-miR-412-3p
- mmu-miR-504-5p
- mmu-miR-138-5p
- mmu-miR-466o-3p
- mmu-miR-692
- mmu-miR-324-3p
- mmu-miR-362-3p
- mmu-miR-106b-5p
- mmu-miR-224-5p
- mmu-miR-466d-5p
- mmu-miR-34b-5p
- mmu-miR-654-3p
- mmu-miR-882
- mmu-miR-673-5p
- mmu-miR-150-5p
- mmu-miR-872-5p
- mmu-miR-17-5p
- mmu-miR-30e-5p
- mmu-miR-466l-5p
- mmu-miR-1969
- mmu-miR-340-5p
- mmu-let-7b-5p
- mmu-miR-181a-5p
- mmu-miR-344f-5p
- mmu-miR-455-3p
- mmu-miR-185-5p
- mmu-miR-124-3p
- mmu-miR-672-5p
- mmu-miR-210-3p
- mmu-miR-200a-3p
- mmu-miR-129-5p
- mmu-miR-5121
- mmu-miR-466m-3p
- mmu-miR-149-5p
- mmu-miR-126a-5p
- mmu-miR-125b-2-3p
- mmu-miR-694
- mmu-miR-709
- mmu-miR-3473a
- mmu-miR-703
- mmu-miR-466k
- mmu-miR-425-5p
- mmu-miR-223-3p
- mmu-miR-301b-3p
- mmu-miR-1897-5p
- mmu-miR-15a-5p
- mmu-miR-743a-3p
- mmu-miR-34a-5p
- mmu-miR-1983
- mmu-miR-466f-3p
- mmu-miR-466i-5p
- mmu-miR-5101
- mmu-miR-335-3p
- mmu-miR-128-3p
- mmu-miR-466i-3p
- mmu-miR-9-5p
- mmu-miR-743b-3p
- mmu-miR-124-5p
- mmu-miR-139-3p
- mmu-miR-3967
- mmu-miR-1199-5p
- mmu-miR-3971
- mmu-miR-136-5p
- mmu-miR-27b-3p
- mmu-miR-329-3p
- mmu-miR-194-5p
- mmu-miR-140-5p
- mmu-miR-27a-3p
